Pathway: neuron-to-neuron signaling pathway via the electrical synapse
Species: Homo sapiens
Database: Rat Genome Database Pathway Ontology annotations
Description: A simpler pathway of neuron-to-neuron signaling involving the direct flow of ionic currents. It is a reciprocal pathway involving membrane-to-membrane apposition known as a gap junction.
Identifier: PW:0000273
Parent terms: is a neuron-to-neuron signaling pathways
Evidence codes: ISO sequence orthology

Genes annotated directly (2):
- PANX1 (pannexin 1): ISO PMID:14597722
- PANX2 (pannexin 2): ISO PMID:14597722
